# positive regulation of RNA export from nucleus

Organism: Xenopus laevis
Source: Gene Ontology annotations
Aspect: biological process
Evidence codes: IDA direct assay; ISS sequence or structural similarity

Any process that activates or increases the frequency, rate or extent of directed movement of RNA from the nucleus into the cytoplasm.

Genes annotated directly (3):
- dhx9.L (DEAH-box helicase 9 L homeolog): acts upstream of or within, ISS
- cpsf6.S (cleavage and polyadenylation specific factor 6 S homeolog): acts upstream of or within, ISS
- ncbp2.L (nuclear cap binding protein subunit 2 L homeolog): acts upstream of or within, IDA PMID:7651522

Identifier: GO:0046833
Synonyms: positive regulation of RNA export from cell nucleus; positive regulation of RNA export out of nucleus; positive regulation of RNA transport from nucleus to cytoplasm; positive regulation of RNA-nucleus export; up regulation of RNA export from nucleus; up-regulation of RNA export from nucleus
Parent terms: is a positive regulation of nucleobase-containing compound transport; is a positive regulation of nucleocytoplasmic transport; is a regulation of RNA export from nucleus
Regulates: positively regulates RNA export from nucleus
